Organism: Homo sapiens
Source: Harmonizome dataset HMDB Metabolites of Enzymes
Set type: metabolite
Association: protein-metabolite associations by manual literature curation
Measurement: association by literature curation

Genes (120):
- STAC2 (SH3 and cysteine rich domain 2)
- PDZD8 (PDZ domain containing 8)
- SGMS2 (sphingomyelin synthase 2)
- LIPG (lipase G, endothelial type)
- PLCH2 (phospholipase C eta 2)
- ARHGEF28 (Rho guanine nucleotide exchange factor 28)
- CHN1 (chimerin 1)
- PNLIP (pancreatic lipase)
- GAL3ST1 (galactose-3-O-sulfotransferase 1)
- DGKD (diacylglycerol kinase delta)
- CHN2 (chimerin 2)
- DGAT2L6 (diacylglycerol O-acyltransferase 2 like 6)
- CDIPT (CDP-diacylglycerol--inositol 3-phosphatidyltransferase)
- CHPT1 (choline phosphotransferase 1)
- RAPGEF2 (Rap guanine nucleotide exchange factor 2)
- PRKD3 (protein kinase D3)
- PLCE1 (phospholipase C epsilon 1)
- AWAT1 (acyl-CoA wax alcohol acyltransferase 1)
- RASGRP3 (RAS guanyl releasing protein 3)
- MYO9A (myosin IXA)
- RASGRP4 (RAS guanyl releasing protein 4)
- DGKZ (diacylglycerol kinase zeta)
- KSR1 (kinase suppressor of ras 1)
- RASGRP1 (RAS guanyl releasing protein 1)
- PLCB2 (phospholipase C beta 2)
- PLPP2 (phospholipid phosphatase 2)
- PNPLA3 (patatin like domain 3, 1-acylglycerol-3-phosphate O-acyltransferase)
- MOGAT1 (monoacylglycerol O-acyltransferase 1)
- DGKH (diacylglycerol kinase eta)
- DGKQ (diacylglycerol kinase theta)
- PGS1 (phosphatidylglycerophosphate synthase 1)
- PRKCG (protein kinase C gamma)
- MOGAT2 (monoacylglycerol O-acyltransferase 2)
- CDS1 (CDP-diacylglycerol synthase 1)
- KSR2 (kinase suppressor of ras 2)
- PRKCA (protein kinase C alpha)
- AWAT2 (acyl-CoA wax alcohol acyltransferase 2)
- PRKCZ (protein kinase C zeta)
- PLCD4 (phospholipase C delta 4)
- RASSF1 (Ras association domain family member 1)
- RACGAP1 (Rac GTPase activating protein 1)
- ARHGEF2 (Rho/Rac guanine nucleotide exchange factor 2)
- DGAT2 (diacylglycerol O-acyltransferase 2)
- PRKCD (protein kinase C delta)
- SGMS1 (sphingomyelin synthase 1)
- ROCK1 (Rho associated coiled-coil containing protein kinase 1)
- DAGLB (diacylglycerol lipase beta)
- CDC42BPG (CDC42 binding protein kinase gamma)
- DGKK (diacylglycerol kinase kappa)
- PNPLA2 (patatin like domain 2, triacylglycerol lipase)
- BRAF (B-Raf proto-oncogene, serine/threonine kinase)
- VAV3 (vav guanine nucleotide exchange factor 3)
- PLCH1 (phospholipase C eta 1)
- PITPNM1 (phosphatidylinositol transfer protein membrane associated 1)
- DAGLA (diacylglycerol lipase alpha)
- VAV1 (vav guanine nucleotide exchange factor 1)
- PRKCE (protein kinase C epsilon)
- ARAF (A-Raf proto-oncogene, serine/threonine kinase)
- TRPC6 (transient receptor potential cation channel subfamily C member 6)
- GMIP (GEM interacting protein)
- RASSF5 (Ras association domain family member 5)
- VAV2 (vav guanine nucleotide exchange factor 2)
- PCYT1A (phosphate cytidylyltransferase 1A, choline)
- RAF1 (Raf-1 proto-oncogene, serine/threonine kinase)
- LIPE (lipase E, hormone sensitive type)
- PLCZ1 (phospholipase C zeta 1)
- ROCK2 (Rho associated coiled-coil containing protein kinase 2)
- ARHGAP29 (Rho GTPase activating protein 29)
- PRKD1 (protein kinase D1)
- DGKE (diacylglycerol kinase epsilon)
- DGKB (diacylglycerol kinase beta)
- PLCB3 (phospholipase C beta 3)
- TRPC3 (transient receptor potential cation channel subfamily C member 3)
- PLCG2 (phospholipase C gamma 2)
- PNLIPRP2 (pancreatic lipase related protein 2 (gene/pseudogene))
- PNLIPRP3 (pancreatic lipase related protein 3)
- RASGRP2 (RAS guanyl releasing protein 2)
- PNLIPRP1 (pancreatic lipase related protein 1)
- ARHGAP45 (Rho GTPase activating protein 45)
- PRKCQ (protein kinase C theta)
- UNC13B (unc-13 homolog B)
- STAC3 (SH3 and cysteine rich domain 3)
- MOGAT3 (monoacylglycerol O-acyltransferase 3)
- MYO9B (myosin IXB)
- TNS2 (tensin 2)
- LIPC (lipase C, hepatic type)
- AKAP13 (A-kinase anchoring protein 13)
- UNC13A (unc-13 homolog A)
- PLCD1 (phospholipase C delta 1)
- LPL (lipoprotein lipase)
- DGKA (diacylglycerol kinase alpha)
- PRKD2 (protein kinase D2)
- PNPLA4 (patatin like domain 4, phospholipase and triacylglycerol lipase)
- DGAT1 (diacylglycerol O-acyltransferase 1)
- PLPP3 (phospholipid phosphatase 3)
- PLCG1 (phospholipase C gamma 1)
- SNTG1 (syntrophin gamma 1)
- CDC42BPA (CDC42 binding protein kinase alpha)
- CDS2 (CDP-diacylglycerol synthase 2)
- CDC42BPB (CDC42 binding protein kinase beta)
- PLEKHM3 (pleckstrin homology domain containing M3)
- CEL (carboxyl ester lipase)
- PRKCB (protein kinase C beta)
- LIPF (lipase F, gastric type)
- TRPC7 (transient receptor potential cation channel subfamily C member 7)
- PRKCI (protein kinase C iota)
- UNC13C (unc-13 homolog C)
- PLPP1 (phospholipid phosphatase 1)
- PLCB1 (phospholipase C beta 1)
- CIT (citron rho-interacting serine/threonine kinase)
- DEF8 (differentially expressed in FDCP 8 homolog)
- DGKG (diacylglycerol kinase gamma)
- PLCD3 (phospholipase C delta 3)
- PLEKHM1P1 (pleckstrin homology and RUN domain containing M1 pseudogene 1)
- PLEKHM1 (pleckstrin homology and RUN domain containing M1)
- DGKI (diacylglycerol kinase iota)
- STAC (SH3 and cysteine rich domain)
- PLCB4 (phospholipase C beta 4)
- PRKCH (protein kinase C eta)
- AGK (acylglycerol kinase)

Gene list: DG(18:4(6Z,9Z,12Z,15Z)/18:4(6Z,9Z,12Z,15Z)/0:0)
Link: http://www.hmdb.ca/metabolites/HMDB07338
